Disease: Muir-Torre syndrome
Species: Homo sapiens
Database: GenCC gene-disease validity submissions
Identifier: MONDO:0008018

Genes (4):
- MLH1 (mutL homolog 1): moderate (autosomal dominant, Ambry Genetics); strong (autosomal dominant, Genomics England PanelApp); definitive (autosomal dominant, G2P) PMID:2022152 PMID:4063166
- MSH2 (mutS homolog 2): strong (autosomal dominant, Genomics England PanelApp)
- MSH6 (mutS homolog 6): moderate (autosomal dominant, Genomics England PanelApp)
- PMS2 (PMS1 homolog 2, mismatch repair system component): moderate (autosomal recessive, Genomics England PanelApp)
